SIX2 (SIX homeobox 2) (part 2 of 2)
Homo sapiens, GTRD 20.06

Method: at least one ChIP-seq meta-cluster of the factor in the promoter, -1000 to +100 bp from the transcription start site

Bound genes, continued:
FOXH1, FOXI2, FOXJ3, FOXK1, FOXL1, FOXN3, FOXO3, FOXP1, FOXP4-AS1, FP325330.2, FRAS1, FRAT2, FRMD4B, FRMD6, FRMPD1, FRMPD2, FRRS1, FRY, FRZB, FSBP, FSCN2, FSD2, FUBP1, FUNDC2, FUS,
FUZ, FXYD1, FYB1, FYN, G2E3, G3BP1, GAB1, GAB2, GABBR2, GABRB3, GABRG3, GABRG3-AS1, GAD1, GADD45A, GAK, GAL3ST1, GAL3ST4, GALE, GALK2, GALNT13, GALNT14, GALNT17, GALNT5, GANC, GAPDHP53,
GAREM1, GARNL3, GAS1, GAS1RR, GAS7, GASK1B-AS1, GATAD2A, GATB, GATM, GBA1, GBP1, GBP1P1, GBX1, GBX2-AS1, GC, GCAT, GCHFR, GCLC, GCNT1, GCNT2, GDA, GDAP1, GDE1, GDNF, GET1,
GFI1B, GFOD2, GFOD3P, GFPT2, GHR, GIGYF2, GIN1, GIPC2, GIPC3, GJA1, GJC1, GLG1, GLI2, GLI3, GLIS1, GLIS3, GLRX, GLRX5P3, GLS, GLT8D2, GLUL, GMDS, GML, GNA11, GNAL,
GNAO1, GNAZ, GNE, GNG4, GNL3L, GNPTAB, GNRHR2, GOLGA5, GOLM1, GON7, GORASP1, GPBAR1, GPC1, GPC1-AS1, GPC5, GPD2, GPER1, GPHA2, GPHN, GPHRB, GPR137C, GPR141, GPR146, GPR151, GPR161,
GPR162, GPR176, GPR176-DT, GPR180, GPR27, GPRC5C, GPT, GPX8, GRAMD1B, GRAMD1C, GRAMD2A, GRAMD2B, GRB10, GREB1L, GREM1-AS1, GRHL2, GRIA2, GRIK1-AS3, GRIK2, GRIK4, GRIN2B, GRIPAP1, GRK4, GRM4, GRM7,
GRM7-AS3, GS1-279B7.1, GSAP, GSDME, GSE1, GSK3A, GSR, GSTM5, GSX1, GTF2A1, GTF2A1-AS1, GTF3C1, GTPBP2, GTSF1, GUSB, GUSBP5, GVQW3, GXYLT2, GZF1, H1-4, H2AC16, H2AC25, H2AL3, H2BC16P, H2BC18,
H2BC20P, H2BC27P, H3-3B, H3C6, H3P41, H4C4, HACD2, HACD3, HADH, HADHA, HAGH, HASPIN, HBB, HCAR1, HCG15, HCG22, HDAC1, HDAC4, HDAC7, HDAC9, HDGFL2, HEATR3, HEATR4, HEBP2, HEG1,
HELLS, HELZ, HEPHL1, HERC2, HES6, HEXB, HEY1, HHATL, HHATL-AS1, HHIP, HHIP-AS1, HIBCH, HIF3A, HINFP, HINT2, HIP1R, HISLA, HIVEP1, HJV, HK2, HK2-DT, HKDC1, HLA-A, HLA-B, HLA-DMA,
HLA-DMB, HLA-E, HLA-H, HLA-J, HLA-V, HM13, HM13-AS1, HMBOX1, HMCN2, HMGA2-AS1, HMGB1, HMGB1P23, HMGB1P44, HMMR, HNRNPLL, HNRNPM, HNRNPR, HNRNPU, HOMER2, HOMER3, HOMEZ, HOTAIRM1, HOXA-AS3, HOXA1, HOXA10,
HOXA10-HOXA9, HOXA11, HOXA11-AS, HOXA3, HOXA7, HOXA9, HOXB-AS3, HOXB-AS4, HOXB3, HOXB4, HOXB5, HOXB8, HOXB9, HOXC10, HOXC6, HOXD12, HOXD3, HP1BP3, HPD, HPGD, HRAS, HRC, HRCT1, HS1BP3, HSD17B12,
HSD17B3, HSD52, HSDL1, HSPBAP1, HTR1F, HTR3A, HTR4, HUNK, HUWE1, HYCC1, HYCC2, HYDIN, HYOU1, HYPK, IARS1, ICA1L, ID2-AS1, ID4, IDE, IDH3B, IDI1, IDS, IFI16, IFI27L2, IFI44L,
IFI6, IFITM1, IFITM2, IFITM3, IFT122, IFT25, IFT54, IGF1R, IGF2BP2, IGFBP2, IGFBP5, IGFL2, IGFL4, IGHV3-79, IGSF3, IGSF9, IGSF9B, IKBKE, IKBKG, IL13, IL13RA1, IL17RB, IL17RD, IL18R1, IL19,
IL1R1, IL1RAP, IL23R, IL4, ILKAP, IMMP2L, IMP3, IMP3P2, IMPA2, IMPACT, IMPG1, INCA1, ING3, ING4, INHBE, INPP4B, INPP5A, INPP5B, INPP5D, INPP5K, INSIG2, INTS1, INTS11, INTS12, INTS4,
INTS9, IP6K3, IPCEF1, IPO11, IQCH-AS1, IQGAP2, IQSEC1, IQSEC2, IRAG1-AS1, IRF6, IRS2, IRX2, IRX3, ISG20L2, ISL1, ISL1-DT, IST1, ISX, ITFG2, ITGA11, ITGA5, ITGA8, ITGB1BP1, ITGB2, ITGB5,
ITGB6, ITGBL1, ITIH4, ITIH4-AS1, ITPK1, ITPR1, ITPR2, ITPRIP, JADE1, JAG1, JAKMIP2, JARID2-AS1, JCAD, JMJD1C, JMJD6, JMJD8, JOSD1, JRKL, JTBP1, KALRN, KANK1, KANSL1, KATNB1, KAZALD1, KAZALD1-DT,
KAZN, KBTBD13, KBTBD2, KC877982.1, KCNAB3, KCNB1, KCNC2, KCNC3, KCNE4, KCNG1, KCNG3, KCNH5, KCNJ10, KCNJ16, KCNK1, KCNMA1-AS2, KCNMB2, KCNN2, KCTD1, KCTD10, KCTD14, KCTD2, KCTD20, KCTD6, KDM1B,
KDM4B, KDM5C, KHSRP, KIAA0087, KIAA0232, KIAA0408, KIAA0586, KIAA1614, KIAA1671, KIAA2012, KIF1A, KIF1C, KIF26B-AS1, KIF3B, KIF6, KIF7, KIF9, KIFC3, KIZ, KLF13, KLF2-DT, KLF7, KLHDC8A, KLHL1, KLHL18,
KLHL22, KLHL25P1, KLHL26, KLHL36, KLHL4, KLHL41, KLHL5, KLHL8, KLK6, KLK8, KLRK1-AS1, KMT5A, KMT5C, KNTC1, KPNA3, KRIT1, KRT18P12, KRT19, KRT35, KRT6A, KRT7, KRT72, KRT73-AS1, KRT8, KRT87P,
KRT8P20, KRT8P37, KRTAP17-1, KRTAP19-3, KRTAP24-1, L3MBTL3, L3MBTL4, LAD1, LAG3, LAMA2, LAMA4, LAMB1, LAMB4, LAMP5, LANCL2, LAPTM5, LARGE1, LARGE2, LARP1, LARP6, LARP7, LARS2, LBH, LBX2-AS1, LCA5L,
LCE1E, LCMT1, LCMT1-AS1, LCP1, LDB2, LDB3, LDHB, LEF1, LEF1-AS1, LEMD2, LETM1, LGALS13, LGALS14, LGALS3BP, LGR4, LGR6, LIAS, LIFR, LILRB3, LIM2, LIMA1, LIMS1, LIMS2, LIN52, LINC-PINT,
LINC00112, LINC00243, LINC00297, LINC00330, LINC00365, LINC00410, LINC00445, LINC00479, LINC00492, LINC00494, LINC00515, LINC00562, LINC00624, LINC00629, LINC00635, LINC00636, LINC00662, LINC00668, LINC00670, LINC00687, LINC00703, LINC00707, LINC00871, LINC00877, LINC00908,
LINC00910, LINC01003, LINC01010, LINC01018, LINC01091, LINC01095, LINC01133, LINC01142, LINC01152, LINC01231, LINC01255, LINC01266, LINC01305, LINC01332, LINC01435, LINC01484, LINC01504, LINC01506, LINC01547, LINC01549, LINC01567, LINC01586, LINC01635, LINC01637, LINC01656,
LINC01690, LINC01708, LINC01767, LINC01775, LINC01780, LINC01783, LINC01812, LINC01821, LINC01822, LINC01852, LINC01886, LINC01909, LINC01915, LINC01924, LINC01944, LINC01950, LINC01951, LINC01969, LINC01978, LINC01993, LINC02028, LINC02029, LINC02096, LINC02098, LINC02123,
LINC02126, LINC02217, LINC02225, LINC02226, LINC02263, LINC02280, LINC02289, LINC02303, LINC02317, LINC02323, LINC02331, LINC02387, LINC02412, LINC02433, LINC02453, LINC02473, LINC02532, LINC02534, LINC02541, LINC02569, LINC02613, LINC02615, LINC02681, LINC02706, LINC02721,
LINC02817, LINC02889, LINC02983, LINC02987, LINC03009, LINC03016, LINC03021, LINC03041, LINC03051, LINC03062, LINC03070, LINC03126, LINC03143, LINC03199, LINC03234, LINGO2, LINS1, LIPC, LIPC-AS1, LIPG, LMBR1L, LMNA, LMNB1, LMNB1-DT, LMO1,
LMO4, LMO7, LMOD1, LMOD3, LMX1B, LMX1B-DT, LNC-LBCS, LNCATV, LNCMB1, LNCMB2, LNPEP, LNPK, LOC100130612, LOC100130731, LOC100131441, LOC100131496, LOC100131557, LOC100271832, LOC100288637, LOC100420531, LOC100420864, LOC100420966, LOC100421141, LOC100421465, LOC100421468,
LOC100421775, LOC100422287, LOC100506235, LOC100506405, LOC100533669, LOC100652758, LOC101927143, LOC101927468, LOC101927557, LOC101927879, LOC101927896, LOC101927914, LOC101928008, LOC101928924, LOC101929104, LOC101929130, LOC101929473, LOC101929494, LOC101929698, LOC102723690, LOC102723834, LOC102723896, LOC105369167, LOC105369329, LOC105369885,
LOC105371006, LOC105371335, LOC105372035, LOC105372295, LOC105372703, LOC105372710, LOC105372988, LOC105375341, LOC105375875, LOC105375878, LOC105375992, LOC105377366, LOC105377858, LOC105377862, LOC105378073, LOC105378333, LOC105379100, LOC107985532, LOC107986448, LOC112268136, LOC112268411, LOC124900192, LOC124900240, LOC124900257, LOC124900285,
LOC124900300, LOC124900343, LOC124900402, LOC124900406, LOC124900440, LOC124900476, LOC124901449, LOC124901990, LOC124902013, LOC124902076, LOC124902827, LOC124904072, LOC124904242, LOC124904478, LOC124904542, LOC124904546, LOC124904631, LOC124904634, LOC124904802, LOC124905065, LOC124905092, LOC124905170, LOC124906145, LOC124906892, LOC339966,
LOC388282, LOC389602, LOC645482, LOC646548, LOX, LOXL2, LPAR6, LPIN1, LPP, LPXN, LRBA, LRCH3, LRMDA, LRP10, LRP2BP, LRRC1-DT, LRRC17, LRRC23, LRRC27, LRRC30, LRRC37A16P, LRRC37A3, LRRC42, LRRC49, LRRC51,
LRRC52, LRRC53, LRRC56, LRRC77P, LRRC9, LRRK1, LRRN1, LRRN4, LRRTM4-AS1, LRTM2, LTBP1, LTBP4, LTV1, LUCAT1, LURAP1L, LY6G5C, LY6S-AS1, LYPD6B, LYPLAL1, LYSMD1, LYSMD4, MAD1L1, MAD2L1BP, MADD, MADD-AS1,
MAFF, MAFK, MAG, MAMDC2-AS1, MAMLD1, MAMSTR, MAN1C1, MAN2A1, MAN2A2, MANBAL, MANSC4, MAP1LC3C, MAP2K2, MAP3K11, MAP3K14, MAP3K2, MAP3K2-DT, MAP3K7, MAP3K7CL, MAP3K8, MAP4K3-DT, MAP4K4, MAP9, MAPK10, MAPK10-AS1,
MAPK12, MAPK14, MAPK4, MAPK6, MAPK8IP1, MAPKAP1, MAPKAPK3, MAPRE2, MARCHF10, MARCHF10-AS1, MARCHF3, MARCHF6, MARK2, MARK3, MARS1, MARVELD1, MASP1, MAST4, MATN2, MATN3, MBD2, MBD5, MBNL1, MBNL1-AS1, MBTPS1,
MC4R, MCC, MCCD1, MCF2L, MCHR1, MCOLN3, MCTP1, MCTS2, MDK, MDM4, ME1, MECP2, MECR, MED15, MED18, MED24, MED25, MED30, MEF2A, MEG3, MEGF10, MEGF6, MEGF8, MEIS1, MEIS1-AS2,
MEIS2, MELTF, MEMO1P4, MEOX1, MEOX2, MEPCE, MEST, METAP1D, Metazoa_SRP, METTL16, METTL25B, METTL2A, METTL2B, METTL9, MEX3A, MEX3B, MFAP4, MFF-DT, MFHAS1, MFN2, MFNG, MGARP, MGAT1, MGAT4B, MGAT5,
MGC16275, MGLL, MGRN1, MGST2, MIAT, MICAL1, MICAL3, MID1, MID1IP1, MID2, MIDN, MIIP, MINAR1, MINAR2, MINDY3, MINK1, MIR100HG, MIR1208, MIR1245B, MIR1273C, MIR1282, MIR1301, MIR130AHG, MIR142HG, MIR155HG,
MIR17HG, MIR181A2HG, MIR190A, MIR191, MIR3125, MIR3142HG, MIR3161, MIR3174, MIR329-1, MIR361, MIR3613, MIR3666, MIR3680-2, MIR3713, MIR378A, MIR3914-1, MIR3934, MIR4251, MIR4252, MIR4289, MIR4295, MIR4311, MIR4431, MIR4432HG, MIR4452,
MIR4458HG, MIR4466, MIR4492, MIR4506, MIR4513, MIR4634, MIR4642, MIR4645, MIR4646, MIR4655, MIR4681, MIR4696, MIR4697HG, MIR4705, MIR4714, MIR4746, MIR4753, MIR5189, MIR5190, MIR548AQ, MIR548AW, MIR5581, MIR570, MIR593, MIR6069,
MIR6077, MIR615, MIR638, MIR645, MIR6508, MIR6512, MIR6515, MIR670, MIR6752, MIR6821, MIR6892, MIR7-3, MIR7-3HG, MIR7154, MIR758, MIR8083, MIR933, MIR938, MIR942, MIS18BP1, MITF, MKLN1, MKNK1, MKRN2OS, MKX,
MLLT1, MLLT3, MLPH, MMAB, MMP14, MMP23B, MMP26, MMS19, MN1, MNT, MOB1A, MOB3C, MOK, MOSPD2, MOV10L1, MPC2, MPDZ, MPHOSPH9, MPND, MPP7, MPPE1, MPPED2, MPRIP, MPST, MPV17L2,
MPZL2, MRAP2, MRO, MRPL11, MRPL45, MRPS15, MRPS16, MRPS21P8, MRPS23, MRPS27, MRPS9-AS1, MRS2P1, MRTFA, MRTFB, MS4A8, MSC-AS1, MSH2, MSH5, MSH5-SAPCD1, MSI2, MSI2-AS1, MSL2, MSR1, MSRB3, MSS51,
MSTN, MTARC1, MTARC2, MTCL1, MTCO1P5, MTCO3P47, MTFR2, MTHFD1, MTHFR, MTHFS, MTMR2, MTMR8, MTMR9LP, MTND3P13, MTND4LP24, MTND4P1, MTR, MTRFR, MTSS2, MTX2, MUC15, MUC19, MVB12A, MVB12B, MVK,
MVP, MYADM, MYB, MYBBP1A, MYBL1, MYBPC2, MYCL-AS1, MYCN, MYF6, MYH14, MYH15, MYH9, MYHAS, MYL1, MYLK2, MYMK, MYO10, MYO15A, MYO3A, MYO5B, MYO5C, MYO7B, MYOCD, MYOCOS, MYOG,
MYOZ3, MYPN, MZT2B, NAA30, NAA38, NAA60, NAALADL2, NAB1, NABP1, NADSYN1, NAGA, NAGPA, NAV2, NBAS, NBDY, NBEAL1, NBR1, NCAM1, NCAM1-AS2, NCBP1, NCF2, NCKAP5-AS2, NCOA1, NCOA4, NCOA7,
NCOR2, NDEL1, NDFIP2, NDFIP2-AS1, NDST1, NDST3, NDUFA9, NDUFAF3, NDUFB3, NDUFS2, NDUFS4, NDUFV1, NDUFV1-DT, NEB, NECAB2, NECTIN1, NECTIN2, NEDD4, NEDD4L, NEDD9, NEK2, NEK3, NELFCD, NEMF, NES,
NEU4, NEURL3, NEUROD4, NF1, NFASC, NFATC3, NFATC4, NFE2, NFE2L1, NFE2L2, NFIB, NFKB1, NFKBID, NFXL1, NFYB, NFYC, NGEF, NHERF1, NHERF2, NHLRC4, NHS, NHSL1, NHSL3, NID1, NID2,
NIF3L1, NIFK-AS1, NIN, NISCH, NKAIN1, NKAIN2, NKAIN3, NKILA, NLRC5, NLRP1, NLRP3, NLRX1, NME1, NNMT, NOAZFP, NOL4L, NOMO3, NOP10, NOP14, NOP9, NPC1, NPHS1, NPLOC4, NR1D2, NR1H2,
NR2F1, NR2F1-AS1, NR2F2, NR3C2, NRDC, NREP, NRGN, NRIP2, NRL, NRP1, NRP2, NRSN2-AS1, NRXN1, NRXN3, NSA2, NSD1, NSF, NSL1, NSMCE1, NSMCE4A, NSUN3, NTAN1, NTHL1, NTRK2, NUAK1,
NUB1, NUBP2, NUDCD2, NUDCD3, NUDT15, NUFIP2, NUMA1, NUP214, NUP98, NUTM1, NXPH1, OAF, OAS1, OAT, OAZ2, OCM, ODAD2, OGFOD3, OGFRL1, OLA1P2, OLFM2, OLFM3, OLFML2A, OOSP2, OPALIN,
OPCML, OPRM1, OR10AE3P, OR13C1P, OR1N2, OR1X1P, OR1X5P, OR3B1P, OR51D1, OR51F1, OR51P1P, OR52K2, OR7E102P, OR8B12, ORC5, OSBP2, OSBPL5, OSBPL6, OSBPL9, OSR1, OSR2, OTOG, OTOS, OTUD5, OVCA2,
OVOL2, OVOS2P, OXGR1, OXR1, P3H4, P4HA2, PAAF1, PABIR2, PABIR3, PACS1, PACSIN2, PAFAH2, PAK1, PALD1, PALLD, PAMR1, PANK1, PANK2, PANK3, PAPPA2, PAPSS2, PAQR3, PAQR9, PAQR9-AS1, PARD3B,
PARM1-AS1, PARN, PARP1, PARP11-AS1, PARP15, PARP3, PARP8, PARVA, PARVB, PASK, PATL1, PATL1-DT, PAX2, PAXBP1, PBDC1, PBK, PBLD, PBX1, PBX1-AS1, PBX2, PBX3, PC, PCBP1-AS1, PCBP3, PCBP4,
PCCA, PCDH9, PCDHGC3, PCGF3, PCGF5, PCIF1, PCM1, PCNX4, PCOLCE2, PCP4, PCSK2, PCSK6, PCSK9, PDCL3P6, PDE11A, PDE1B, PDE3A, PDE4A, PDE4D, PDE4DIP, PDE5A, PDE6B, PDE7B, PDE7B-AS1, PDIA5,
PDK3, PDLIM1, PDLIM3, PDLIM7, PDPK1, PDPN, PDSS2, PDXK, PDYN-AS1, PDZD2, PDZD7, PDZPH1P, PEAR1, PEBP4-AS1, PER2, PEX11B, PEX2, PFN2, PGAM1P11, PGBD5, PGF, PGPEP1, PGPEP1L, PHACTR1, PHACTR2,
PHB1, PHB2, PHC2, PHF12, PHF20, PHF20L1, PHF21A, PHF7, PHKA1, PHKB, PHKG2, PHLDB2, PI4KA, PI4KB, PIAS2, PIAS4, PIBF1, PIGB, PIGBOS1, PIGF, PIGQ, PIGR, PIK3C2B, PIK3C2G, PIK3R4,
PIM1, PIM2, PIMREG, PIP4K2A, PIP5K1A, PIPOX, PIRAT1, PKD1L1, PKD1L2, PKIB, PKIG, PKM, PKNOX2-AS1, PKP3, PKP4-AS1, PLA2G2C, PLA2G3, PLA2G4A, PLA2G4D, PLA2G4E, PLA2G6, PLAGL2, PLAU, PLB1, PLBD1,
PLCH1, PLCXD2, PLD1, PLEKHA6, PLEKHB1, PLEKHD1, PLEKHG1, PLEKHG3, PLEKHG5, PLEKHG7, PLEKHM1, PLEKHO1, PLK1, PLK3, PLOD3, PLP1, PLVAP, PLXNB1, PLXNC1, PMAIP1, PMEL, PMEPA1, PMS2, PMS2P3, PNKD,
PNLIPRP2, PNOC, PNPT1, POFUT1, POFUT3, POGLUT2, POLA1, POLA2, POLD3, POLI, POLR1A, POLR2F, POLR2H, POLR3C, POLR3K, POLRMT, POM121C, PON1, PON3, POR, POU2AF1, POU4F3, POU6F2-AS1, PPARGC1A, PPARGC1B,
PPFIA1, PPFIA1P1, PPFIA3, PPFIBP2, PPIAP68, PPIG, PPIL3, PPIP5K2, PPM1B, PPM1H, PPM1L, PPP1CB, PPP1R12A, PPP1R14C, PPP1R1C, PPP1R21, PPP1R26-AS1, PPP1R3A, PPP1R9B, PPP2R1A, PPP2R1B, PPP2R3C, PPP3CA, PPP3CA-DT, PPP3CB,
PPP3CB-AS1, PPP4R3B, PPP4R3B-DT, PPP6R3, PRCP, PRDM11, PRDM2, PRDM5, PRDX2, PRICKLE1, PRICKLE3, PRKAB2, PRKAG2, PRKAR1A, PRKAR1B, PRKCE, PRKCG, PRKCH, PRKD3, PRKG1, PRKG2, PRKRIP1, PRM3, PRMT8, PROX1,
PROX1-AS1, PRPSAP1, PRRT1B, PRRX1, PRSS23, PRUNE2, PSAT1, PSD2-AS1, PSKH1, PSMA1, PSMA8, PSMC1P10, PSMC2, PSMC3P1, PSMD1, PSME3IP1, PSMG1, PSPC1, PSPH, PTBP1, PTCD1, PTCH1, PTDSS2, PTEN, PTGR3,
PTK2, PTK2B, PTN, PTOV1, PTOV1-AS1, PTP4A1, PTP4A2, PTPA, PTPN1, PTPN12, PTPN13, PTPN2, PTPRJ, PTPRQ, PTPRU, PUM1, PVALB, PVT1, PWWP2A, PXDNL, PXT1, PYDC1, QRICH1, QRSL1P2, QTGAL,
QTRT1, R3HDM2, RAB10, RAB11A, RAB11FIP1, RAB11FIP2, RAB11FIP4, RAB11FIP5, RAB26, RAB27A, RAB2B, RAB30, RAB31, RAB34, RAB36, RAB37, RAB3B, RAB3D, RAB5B, RAB6A, RABGAP1L, RABL3, RAD23B, RAD51B, RAD51D,
RAD54L, RADIL, RAET1E-AS1, RAI1, RAI1-AS1, RAI14, RALGAPA1, RAMAC, RANBP2, RANBP3, RAP1A, RAP2B, RAPGEF1, RAPGEF4, RAPGEF5, RARA, RARA-AS1, RARB, RASA3, RASGRP3, RASSF10, RASSF2, RASSF4, RASSF5, RASSF6,
RAVER1, RAVER2, RAX2, RB1, RB1-DT, RBBP8-AS1, RBFOX1, RBFOX2, RBFOX3, RBKS, RBM17, RBM20, RBM25, RBM3, RBM38, RBM39, RBM43, RBM44, RBM47, RBM7, RBMS1, RBMX, RBP2, RBPMS, RBSN,
RC3H2, RCAN2, RCN1, RCOR2, RDH10, RDH10-AS1, RDUR, RDX, REEP2, REEP3, REL-DT, REPIN1, RERE, RESF1, REST, RETNLB, RETREG1-AS1, RETSAT, REV3L, REXO2, RFC2, RFPL2, RFTN1, RFX4, RFX5,
RFX8, RFXANK, RGMA, RGMB, RGMB-AS1, RGS10, RGS17, RGS3, RGS6, RGS7, RHBDD3, RHBDL3, RHEX, RHOBTB1, RHOBTB3, RHOC, RHOD, RHOJ, RHOQ, RHPN1, RIBC1, RIDAP1, RILP, RILPL1, RIMKLB,
RIMS2, RIOK3, RIOX2, RMC1, RMDN1, RMI2, RMP64, RN7SKP125, RN7SKP127, RN7SKP134, RN7SKP14, RN7SKP167, RN7SKP190, RN7SKP288, RN7SKP3, RN7SKP6, RN7SL1, RN7SL104P, RN7SL150P, RN7SL156P, RN7SL273P, RN7SL297P, RN7SL346P, RN7SL401P, RN7SL493P,
RN7SL525P, RN7SL553P, RN7SL597P, RN7SL632P, RN7SL749P, RN7SL791P, RN7SL841P, RN7SL847P, RNA5SP103, RNA5SP119, RNA5SP128, RNA5SP179, RNA5SP257, RNA5SP259, RNA5SP326, RNA5SP397, RNA5SP448, RNA5SP495, RNA5SP60, RNASE9, RND1, RND2, RND3, RNF113A, RNF122,
RNF125, RNF128, RNF141, RNF145, RNF150, RNF157, RNF186, RNF187, RNF207, RNF212B, RNF213, RNF220, RNF26, RNF34, RNF4, RNF5, RNPEP, RNU1-136P, RNU1-146P, RNU1-31P, RNU11-2P, RNU4-23P, RNU4-33P, RNU4-41P, RNU4ATAC16P,
RNU5B-1, RNU5E-1, RNU5E-6P, RNU5E-9P, RNU5F-7P, RNU5F-8P, RNU6-1250P, RNU6-1338P, RNU6-161P, RNU6-233P, RNU6-293P, RNU6-386P, RNU6-430P, RNU6-435P, RNU6-484P, RNU6-535P, RNU6-541P, RNU6-559P, RNU6-678P, RNU6-67P, RNU6-742P, RNU6-755P, RNU6-758P, RNU6-820P, RNU6-826P,
RNU6-831P, RNU6-87P, RNU6-920P, RNU6-92P, RNU6ATAC, RNU6ATAC27P, RNU6ATAC39P, RNU7-124P, RNU7-164P, RNU7-2P, RNU7-6P, RNVU1-15, RNVU1-21, RNVU1-23, RNVU1-26, RNY1P5, RNY3P16, ROBO2, ROR2, RP9, RPA3, RPAP1, RPH3AL, RPL10AP7, RPL17P39,
RPL19, RPL19P1, RPL19P20, RPL19P3, RPL21P16, RPL21P92, RPL22L1, RPL23A, RPL23AP37, RPL23AP40, RPL24, RPL26P8, RPL27, RPL27A, RPL30P9, RPL32P1, RPL32P27, RPL32P35, RPL34P10, RPL37, RPL38, RPL7AP75, RPL7AP8, RPL7P17, RPL9,
RPLP2P4, RPRM, RPS14, RPS17P6, RPS19BP1, RPS24, RPS26, RPS29, RPS3AP47, RPS7P11, RPS9, RPSAP57, RPTOR, RRAGA, RRM1, RRP9, RRS1, RRS1-DT, RSKR, RSPO2, RSPRY1, RSRC2, RTKN2, RTN4, RTTN,
RUFY1, RUMY2, RUNX1T1, S100A1, S100A13, S100A6, S100P, SACK1F, SALL1, SALL2, SALL4P5, SAMD11, SAMD13, SAPCD2, SARM1, SART3, SASH1, SATB2, SAXO1, SAXO4, SBF2, SBF2-AS1, SBK2, SCAF11, SCAF4,
SCAMP4, SCAMP5, SCAND3, SCARA5, SCARB1, SCAT2, SCG5, SCHIP1, SCIRT, SCLY, SCML1, SCML2P1, SCML4, SCN1B, SCN2A, SCN3B, SCN4A, SCN7A, SCOC, SCPEP1, SDC2, SDE2, SDHA, SDHAP2, SDHC,
SDK1-AS1, SEC14L1, SEC14L6, SEC22B, SEC62, SECISBP2, SECISBP2L, SELENOO, SEMA3A, SEMA3B, SEMA3C, SEMA4B, SEMA4C, SEMA4D, SEMA4F, SEMA5A, SEMA6A, SEMA6B, SEMA6D, SENP8, SEPHS1, SEPTIN2, SEPTIN2P1, SEPTIN9, SERINC2,
SERINC4, SERPINB5, SERPINF1, SERPINH1, SETD6, SF3A3, SF3B2, SF3B6, SFXN5, SGCD, SGK2, SGK3, SGO1, SGPP2, SH2B1, SH2B3, SH2D4A, SH2D4B, SH2D5, SH2D6, SH3BGR, SH3BGRL, SH3BP1, SH3BP2, SH3BP4,
SH3BP5, SH3D19, SH3GL1, SH3GL3, SH3KBP1, SH3RF2, SH3TC1, SH3YL1, SHANK2, SHC2, SHD, SHF, SHMT2, SHQ1, SHROOM2, SHROOM3, SIDT1, SIDT2, SIGLECL1, SIKE1, SIL1, SIN3A, SINHCAF, SIPA1L1-AS1, SIRAL2,
SIRLNT, SIX1, SIX2, SIX4, SIX6, SKAP2, SKIC3, SKIDA1, SKP1, SLA, SLC11A1, SLC11A2, SLC12A6, SLC12A8, SLC13A3, SLC14A1, SLC14A2, SLC15A2, SLC15A4, SLC16A6, SLC18A1, SLC1A3, SLC1A4, SLC1A5, SLC22A20P,
SLC22A23, SLC23A1, SLC25A12, SLC25A15, SLC25A25, SLC25A30, SLC25A37, SLC25A45, SLC26A5, SLC26A7, SLC27A1, SLC29A2, SLC2A1, SLC2A4RG, SLC33A2, SLC35A4, SLC35C1, SLC35E1, SLC36A1, SLC36A4, SLC37A3, SLC38A1, SLC38A4, SLC38A6, SLC38A8,
SLC39A3, SLC40A1, SLC43A1, SLC44A2, SLC44A3, SLC44A4, SLC46A2, SLC47A1, SLC49A4, SLC4A11, SLC4A7, SLC66A3, SLC67A2, SLC6A13, SLC6A8, SLC71A2, SLC7A11, SLC7A11-AS1, SLC7A13, SLC7A8, SLC9A1, SLC9A7P1, SLCO2B1, SLCO3A1, SLEAR,
SLFN12, SLFN5, SLIT1, SLIT3, SLITRK6, SLX9, SMAD1, SMAD3, SMAD6, SMAD7, SMARCA2, SMARCA4, SMARCD2, SMC1A, SMC4, SMCO4, SMG5, SMG7, SMG7-AS1, SMIM14, SMIM14-DT, SMIM24, SMPDL3A, SMPX, SMURF2,
SNAI2, SNAP23, SNAP29, SNAP91, SNCG, SNHG12, SNHG18, SNHG21, SNHG25, SNHG32, SNHG4, SNIP1, SNORA16A, SNORA47, SNORA70D, SNORA74C-1, SNORD104, SNORD13, SNORD52, SNRNP25, SNRPC, SNRPE, SNRPF-DT, SNTB1, SNTG2,
SNX13, SNX2P1, SNX2P2, SNX9, SOBP, SOX12, SOX13, SOX14, SOX5, SOX6, SOX9-AS1, SPACA9, SPAG17, SPAG4, SPAG9, SPART, SPAST, SPATA13, SPATA17, SPATA6, SPATC1L, SPEG, SPEN, SPHK1, SPIDR,
SPIN2A, SPIRE2, SPNS1, SPOCK2, SPON2, SPPL2A, SPPL2B, SPPL3, SPRY1, SPRY4, SPRYD3, SPSB3, SPSB4, SPTAN1, SPTBN4, SPTLC1, SQLE, SQOR, SRBD1, SRCIN1, SREBF1, SREK1IP1, SRF, SRGAP1, SRGAP2C,
SRGAP3, SRGAP3-AS2, SRM, SRP54, SRP68, SRP72P2, SRSF4, SSBP1, SSBP3, SSC4D, SSH1, SSR1, SST, SSTR3, ST3GAL4, ST6GAL1, ST6GALNAC4, ST6GALNAC6, ST8SIA3, ST8SIA4, STAC3, STAG2, STAM, STAM-DT, STAP2,
STARD13-AS, STARD4-AS1, STAT3, STC1, STC2, STEAP2, STIM1, STK25, STK39, STMN1, STMND1, STON2, STOX1, STPG2-AS1, STRA6, STRADA, STUM, STX18, STX2, STX5, STX5-DT, STXBP5, SUCLG1, SUCO, SUGCT,
SULF1, SULF2, SULT1A1, SULT1A2, SULT1C2, SULT1C2P2, SULT1C4, SUN3, SUPT3H, SV2C, SVIL, SVOPL, SYCE3, SYNC, SYNCRIP, SYNE1, SYNE2, SYNE4, SYNGAP1, SYNGR1, SYNGR3, SYNGR4, SYNJ2, SYNJ2BP, SYNJ2BP-COX16,
SYNPO, SYNPR, SYT14, SYT15, SYT9-AS1, SYTL2, SYTL5, SZRD1, TAB3, TACC2, TACR3, TAF11, TAF4, TAF5L, TAFA1, TAGLN, TAGLN2, TANC2, TANGO2, TANGO6, TANK, TAOK1, TARID, TAT-AS1, TATDN3,
TBC1D1, TBC1D10A, TBC1D24, TBC1D2B, TBC1D31, TBC1D3P7, TBC1D5, TBC1D8, TBCA, TBCD, TBL1X, TBL1XR1, TBX15, TBX19, TBX22, TCEA1, TCEANC, TCERG1, TCF12, TCF21, TCF4, TCF7, TCF7L1, TCF7L2, TCIM,
TCOF1, TCTN1, TDRKH, TDRKH-AS1, TECPR1, TECR, TECTA, TEDC1, TEF, TEKT4, TENM2, TENM3, TENT2, TESC, TET2, TEX2, TEX26, TEX26-AS1, TEX46, TEX51, TEX52, TFAM, TFAP2E-AS1, TFAP4, TFDP2,
TFEB, TFF3, TG, TGFB2, TGFB3, TGFBR2, TGFBR3, TGILR, TH, TH2LCRR, THAP11, THAP12, THBS1, THEMIS, THOC5, THSD4, THUMPD1, THUMPD2, TIAM2, TIE1, TILRLS, TIMM10, TIMM10B, TIMM9, TIMMDC1,
TIMP1, TIPE1, TIPIN, TIPRL, TJP2, TKTL1, TLCD4, TLCD4-RWDD3, TLDC2, TLE1, TLE3, TLE4, TLE5, TLE6, TLN2, TLR1, TLR6, TM2D3, TM9SF4, TMBIM1, TMBIM6, TMC2, TMC4, TMCC3, TMCO1,
TMCO4, TMED1, TMEM100, TMEM105, TMEM109, TMEM109-DT, TMEM117, TMEM125, TMEM126A, TMEM126B, TMEM127, TMEM131L, TMEM135, TMEM14B, TMEM14B-DT, TMEM160, TMEM176A, TMEM178B, TMEM182, TMEM184A, TMEM184B, TMEM185A, TMEM190, TMEM198, TMEM200C,
TMEM205, TMEM209, TMEM222, TMEM236, TMEM245, TMEM255B, TMEM273, TMEM274P, TMEM37, TMEM62, TMEM63B, TMEM79, TMEM9, TMEM92-AS1, TMF1, TMIE, TMPRSS3, TMPRSS4, TMSB15B, TMT1B, TMTC1, TNC, TNFAIP8, TNFRSF19, TNFSF8,
TNIP1, TNK2, TNKS, TNNC1, TNNT2, TNPO1, TNRC18, TNRC6A, TNRC6C-AS1, TNS1, TNS2, TOGARAM2, TOM1L2, TOMM20, TOR3A, TOX4, TP53, TP53BP2, TP63, TPCN1, TPD52, TPD52L1, TPGS2, TPH2, TPK1,
TPM1, TPM4, TPO, TPP2, TPRKBP2, TPT1, TPTEP1, TRA2B, TRABD2B, TRAC, TRADD, TRAF1, TRAF3IP2-AS1, TRAF5, TRAJ10, TRAJ27, TRAJ51, TRAJ52, TRAK1, TRAPPC14, TRAPPC6B, TRAPPC9, TRAV17, TRBV24-1, TRDV2,
TRGJP, TRGV7, TRIB1, TRIL, TRIM11, TRIM17, TRIM2, TRIM28, TRIM3, TRIM32, TRIM35, TRIM37, TRIM38, TRIM44, TRIM45, TRIM54, TRIM55, TRIM62, TRIM63, TRIM71, TRIO, TRIP12, TRMT1, TRMT44, TRPS1,
TRPV4, TSC1, TSC2, TSC22D1, TSC22D3, TSHZ1, TSPAN1, TSPAN10, TSPAN31, TSPAN8, TSPAN9-IT1, TSPEAR-AS1, TSPYL1, TSR2, TSSK3, TTBK2, TTC1, TTC21A, TTC23, TTC24, TTC28-AS1, TTC31, TTC39B, TTC6, TTC7A,
TTC7B-AS2, TTC9, TTC9-DT, TTF2, TTI2, TTLL8, TTYH2, TUBA1A, TUBA4A, TUBA4B, TUBAP10, TUBB8P6, TUBD1, TUBGCP3, TUFM, TULP4, TWF1, TWIST2, TXLNB, TXNDC16, TXNDC5, TXNL4A, TXNRD3NB, TYW3, U2AF2,
U2SURP, UACA, UBA52, UBASH3A, UBASH3B, UBC, UBE2E1, UBE2G1, UBE2I-AS1, UBE2Q2, UBE2Q2P2, UBE2V1P10, UBE2V1P4, UBR7, UBTF, UCHL1, UCN3, UGP2, UGT2B7, UGT3A1, UHRF1, UMAD1, UMODL1, UNC119, UNC13B,
UNC79, UNCX, UNK, UPF1, UPP2, UQCRC1, URB1, URB2, USB1, USH1C, USP18, USP2, USP2-AS1, USP29, USP3, USP30, USP31, USP32, USP43, USP47, USP6NL, USP9X, UST, UTP4, UTRN,
UTS2B, UXS1, VAC14, VAMP2, VASH2, Vault, VAV3, VAX2, VCF2, VDAC1, VDAC3, VEPH1, VESTAR, VGLL4, VILL, VIM, VIM-AS1, VIPR1, VMO1, VOPP1, VPS13A, VPS13D, VPS35L, VPS37D, VPS41,
VSIG10, VWA8, VWC2, VWF, WAC, WASHC3, WDFY1, WDFY3, WDFY4, WDR24, WDR25, WDR37, WDR44, WDR6, WDR77, WDR87BP, WDR90, WEE1, WEE2-AS1, WFDC2, WFDC21P, WFIKKN1, WFIKKN2, WIPI1, WIPI2,
WNT11, WNT3, WNT4, WNT5A, WNT6, WNT9A, WRAP53, WSCD1, WT1, WT1-AS, WWTR1, WWTR1-AS1, XIAPP3, XPNPEP1, XPNPEP2, XPO5, XPO6, XPO7, XPOT, XRCC6, YAP1, YARS1, YBX3, YKT6, YPEL2,
YTHDC1, YTHDF2, YWHAH-AS1, YWHAZ, YY1, YY1AP1, Y_RNA, Z82244.2, Z85994.1, Z97353.2, ZAP70, ZBED3-AS1, ZBED5, ZBED8L, ZBP1, ZBTB11-AS1, ZBTB20-AS5, ZBTB3, ZBTB38, ZBTB6, ZBTB7C, ZC3H10, ZC3H12C, ZCCHC2, ZCCHC24,
ZCCHC8, ZDHHC14, ZDHHC18, ZDHHC23, ZDHHC24, ZDHHC5, ZEB1, ZFAND3, ZFAT, ZFHX2, ZFHX4, ZFP91, ZFPM1-AS1, ZFYVE26, ZG16, ZGRF1, ZHX3, ZKSCAN2, ZMIZ1, ZMIZ1-AS1, ZMPSTE24, ZMYND11, ZNF106, ZNF107, ZNF121,
ZNF140, ZNF141, ZNF146, ZNF175, ZNF19, ZNF195, ZNF217, ZNF227, ZNF263, ZNF268, ZNF273, ZNF277, ZNF280D, ZNF282, ZNF3, ZNF331, ZNF35, ZNF365, ZNF366, ZNF385B, ZNF385C, ZNF385D, ZNF415, ZNF417, ZNF423,
ZNF426, ZNF426-DT, ZNF433-AS1, ZNF438, ZNF441, ZNF442, ZNF444, ZNF474, ZNF475, ZNF491, ZNF496, ZNF503-AS1, ZNF516, ZNF516-AS1, ZNF517, ZNF532, ZNF541, ZNF546, ZNF549, ZNF562, ZNF565, ZNF567, ZNF592, ZNF593, ZNF594,
ZNF594-DT, ZNF608, ZNF641, ZNF655, ZNF660, ZNF670, ZNF670-ZNF695, ZNF680, ZNF7, ZNF704, ZNF706, ZNF708, ZNF709, ZNF714, ZNF717, ZNF736, ZNF738, ZNF750, ZNF765, ZNF77, ZNF775, ZNF787, ZNF790, ZNF799, ZNF800,
ZNF804A, ZNF813, ZNF816, ZNF816-ZNF321P, ZNF826P, ZNF827, ZNF853, ZNF862, ZNF876P, ZNF91, ZNF969P, ZNHIT1, ZRANB2-DT, ZSCAN10, ZSCAN5A, ZSCAN5A-AS1, ZSWIM6, ZW10, ZYX, ZZZ3
